# Hepacivirus C E2 protein

Organism: Homo sapiens
Source: Enrichr library Virus-Host PPI P-HIPSTer 2020
Set type: human proteins that interact, or are predicted to interact, with a virus or viral protein
Resource: http://phipster.org/

Genes (28):
ATM, B2M, BAG3, BRCA1, CD8A, CTLA4, ESR1, FN1, GRB2, IGSF9, MAVS, MDM2, RB1, RBL1, RBL2, SFN, SIRPB2, SRC, STAT1, TICAM1, TRGV3, VCAM1, YWHAB, YWHAE, YWHAG,
YWHAH, YWHAQ, YWHAZ
